Disease: Opitz GBBB syndrome
Species: Rattus norvegicus
Database: Alliance of Genome Resources disease annotations
Description: A syndrome that is a congenital midline malformation syndrome that is characterized by hypertelorism, hypospadias, cleft lip/palate, laryngotracheoesophageal abnormalities, imperforate anus, developmental delay, and cardiac defects and that has material basis in mutation in the MID1 gene on chromosome Xp22.
Identifier: DOID:0080697
Synonyms: BBBG1; GBBB1; GBBB syndrome; hypertelorism-hypospadias sydrome; hypertelorism with esophageal abnormalities and hypospadias; hypertelorism with esophageal abnormality and hypospadias
Parent terms: is a X-linked recessive disease; is a hypospadias; is a cleft palate; is a Hypertelorism; is a Telecanthus
Evidence codes: IEA electronic annotation

Associated genes (3):
- Trim67 (tripartite motif-containing 67): implicated via orthology, IEA based on madd-2 (Cel)
- Trim9 (tripartite motif-containing 9): implicated via orthology, IEA based on madd-2 (Cel)
- Mid1 (midline 1): implicated via orthology, IEA based on MID1 (Hsa), Mid1 (Mmu)
